Organism: Homo sapiens
Source: Gene Ontology annotations
Aspect: biological process
Evidence codes: IBA biological aspect of ancestor; IDA direct assay; IEA electronic annotation; IMP mutant phenotype; ISS sequence or structural similarity; NAS non-traceable author statement

Genes annotated directly (40):
- ABCA7 (ATP binding cassette subfamily A member 7): involved in, ISS (occurs in neuron)
- APOE (apolipoprotein E): involved in, IDA (part of negative regulation of platelet-derived growth factor receptor signaling pathway) PMID:9685360
- CAV3 (caveolin 3): involved in, IMP PMID:12847114; ISS (occurs in cardiac muscle cell)
- CBLC (Cbl proto-oncogene C): involved in, IDA PMID:10362357
- CDK12 (cyclin dependent kinase 12): involved in, IMP (part of negative regulation of intracellular estrogen receptor signaling pathway) PMID:19651820
- DAB2IP (DAB2 interacting protein): involved in, IMP PMID:20154697
- DAG1 (dystroglycan 1): involved in, IMP PMID:19587235
- DUSP1 (dual specificity phosphatase 1): involved in, ISS (happens during female meiotic nuclear division); IEA
- DUSP16 (dual specificity phosphatase 16): acts upstream of or within, IDA PMID:11489891 | involved in, IBA
- DUSP3 (dual specificity phosphatase 3): involved in, IMP PMID:16604064
- DUSP6 (dual specificity phosphatase 6): involved in, IDA PMID:8670865; IEA
- DUSP7 (dual specificity phosphatase 7): involved in, IEA
- GBA1 (glucosylceramidase beta 1): involved in, IMP PMID:19279008
- GSTP1 (glutathione S-transferase pi 1): involved in, NAS PMID:18962899
- IGF1R (insulin like growth factor 1 receptor): involved in, IDA PMID:12556535
- IL1B (interleukin 1 beta): involved in, IEA; ISS (part of interleukin-1-mediated signaling pathway) PMID:16865359
- IRAK3 (interleukin 1 receptor associated kinase 3): involved in, IMP PMID:17379480; IEA
- LAX1 (lymphocyte transmembrane adaptor 1): involved in, IMP (part of negative regulation of T cell activation) PMID:12359715
- LILRB4 (leukocyte immunoglobulin like receptor B4): involved in, IMP (occurs in myeloid dendritic cell, human) PMID:19380766
- MIR21 (microRNA 21): involved in, ISS (occurs in brain)
- MIR218-1 (microRNA 218-1): involved in, IDA (occurs in blood vessel endothelial cell) PMID:21385766
- MIR26A1 (microRNA 26a-1): involved in, IDA (occurs in adult endothelial progenitor cell) PMID:25613580
- MIR483 (microRNA 483): involved in, IDA (has input MAPK3) PMID:33915734
- NF1 (neurofibromin 1): acts upstream of or within, IMP PMID:16648142 | involved in, ISS
- PIK3CB (phosphatidylinositol-4,5-bisphosphate 3-kinase catalytic subunit beta): involved in, IEA; ISS (occurs in heart) PMID:30496354
- PIK3R2 (phosphoinositide-3-kinase regulatory subunit 2): involved in, IMP (part of cellular response to vascular endothelial growth factor stimulus; occurs in blood vessel endothelial cell) PMID:18694566
- PPARG (peroxisome proliferator activated receptor gamma): involved in, IDA (occurs in smooth muscle cell of the pulmonary artery; part of negative regulation of smooth muscle cell proliferation) PMID:18382765
- PPEF2 (protein phosphatase with EF-hand domain 2): involved in, IDA (part of cellular response to hydrogen peroxide) PMID:20674765; IBA
- PPP5C (protein phosphatase 5 catalytic subunit): involved in, IEA
- PRKCD (protein kinase C delta): involved in, IMP PMID:19279008
- PSMD10 (proteasome 26S subunit, non-ATPase 10): involved in, IMP PMID:19729910
- SH2B3 (SH2B adaptor protein 3): involved in, ISS; IEA
- SH3GL2 (SH3 domain containing GRB2 like 2, endophilin A1): involved in, IMP (occurs in brain microvascular endothelial cell; has input MAPK1; part of negative regulation of epidermal growth factor receptor signaling pathway; occurs in brain microvascular endothelial cell; has input MAPK3) PMID:24854121
- SMPD1 (sphingomyelin phosphodiesterase 1): involved in, IMP PMID:19279008
- SPRED1 (sprouty related EVH1 domain containing 1): involved in, IMP (part of cellular response to vascular endothelial growth factor stimulus; occurs in blood vessel endothelial cell) PMID:18694566
- SPRED2 (sprouty related EVH1 domain containing 2): acts upstream of or within, ISS
- SPRY3 (sprouty RTK signaling antagonist 3): involved in, IMP PMID:30878395
- TRIB1 (tribbles pseudokinase 1): involved in, IMP PMID:15299019
- TRIB3 (tribbles pseudokinase 3): involved in, IMP PMID:15299019
- UCHL1 (ubiquitin C-terminal hydrolase L1): involved in, IDA PMID:19477270

Genes annotated directly: involved in, ISS (5):
- CAV1 (caveolin 1)
- P2RX7 (purinergic receptor P2X 7)
- PRDM15 (PR/SET domain 15)
- RASGRF1 (Ras protein specific guanine nucleotide releasing factor 1)
- SBNO1 (strawberry notch homolog 1)

Genes annotated directly: involved in, IBA (10):
DUSP13B DUSP2 DUSP26 DUSP29 DUSP4 DUSP5 DUSP8 PEBP1 PP2D1 STYXL2

Further genes annotated to more specific terms (108):
- SPRY4 (sprouty RTK signaling antagonist 4)
- RGS2 (regulator of G protein signaling 2)
- MIR133A1 (microRNA 133a-1)
- RANBP9 (RAN binding protein 9)
- FBLN1 (fibulin 1)
- FKTN (fukutin)
- NLRP6 (NLR family pyrin domain containing 6)
- PDCD4 (programmed cell death 4)
- NPPA (natriuretic peptide A)
- EPHA4 (EPH receptor A4)
- ATF3 (activating transcription factor 3)
- LMO3 (LIM domain only 3)
- DUSP10 (dual specificity phosphatase 10)
- MARVELD3 (MARVEL domain containing 3)
- FOXM1 (forkhead box M1)
- CNKSR3 (CNKSR family member 3)
- PSCA (prostate stem cell antigen)
- GPER1 (G protein-coupled estrogen receptor 1)
- MEN1 (menin 1)
- SEMA6A (semaphorin 6A)
- MIR200C (microRNA 200c)
- MIR133B (microRNA 133b)
- DSG3 (desmoglein 3)
- CD300A (CD300a molecule)
- EIF3A (eukaryotic translation initiation factor 3 subunit A)
- AGT (angiotensinogen)
- SPRY1 (sprouty RTK signaling antagonist 1)
- SPRED3 (sprouty related EVH1 domain containing 3)
- PTPN22 (protein tyrosine phosphatase non-receptor type 22)
- MECOM (MDS1 and EVI1 complex locus)
- PTPRC (protein tyrosine phosphatase receptor type C)
- TAOK3 (TAO kinase 3)
- SYNJ2BP (synaptojanin 2 binding protein)
- PTPRJ (protein tyrosine phosphatase receptor type J)
- GBP1 (guanylate binding protein 1)
- AMBP (alpha-1-microglobulin/bikunin precursor)
- KLHL31 (kelch like family member 31)
- QARS1 (glutaminyl-tRNA synthetase 1)
- WNK2 (WNK lysine deficient protein kinase 2)
- PTPRR (protein tyrosine phosphatase receptor type R)
- MIR185 (microRNA 185)
- SIRT3 (sirtuin 3)
- ITCH (itchy E3 ubiquitin protein ligase)
- RPS6KA6 (ribosomal protein S6 kinase A6)
- ITGB1BP1 (integrin subunit beta 1 binding protein 1)
- SH3RF2 (SH3 domain containing ring finger 2)
- TREM2 (triggering receptor expressed on myeloid cells 2)
- SPRY2 (sprouty RTK signaling antagonist 2)
- MAPK8IP1 (mitogen-activated protein kinase 8 interacting protein 1)
- ERRFI1 (ERBB receptor feedback inhibitor 1)
- FOXO1 (forkhead box O1)
- EZR (ezrin)
- TNIP1 (TNFAIP3 interacting protein 1)
- DEFB114 (defensin beta 114)
- PHB1 (prohibitin 1)
- MIR221 (microRNA 221)
- SIRPA (signal regulatory protein alpha)
- PRMT1 (protein arginine methyltransferase 1)
- MIR138-1 (microRNA 138-1)
- ADIPOQ (adiponectin, C1Q and collagen domain containing)
- HIPK3 (homeodomain interacting protein kinase 3)
- PAQR3 (progestin and adipoQ receptor family member 3)
- CHRNA9 (cholinergic receptor nicotinic alpha 9 subunit)
- DAB2 (DAB adaptor protein 2)
- PPIA (peptidylprolyl isomerase A)
- NCOR1 (nuclear receptor corepressor 1)
- DUSP9 (dual specificity phosphatase 9)
- MIR424 (microRNA 424)
- CRYBA1 (crystallin beta A1)
- TLR4 (toll like receptor 4)
- PRKN (parkin RBR E3 ubiquitin protein ligase)
- MIR20A (microRNA 20a)
- SMAD4 (SMAD family member 4)
- KLF4 (KLF transcription factor 4)
- CDK5RAP3 (CDK5 regulatory subunit associated protein 3)
- CYLD (CYLD lysine 63 deubiquitinase)
- DUSP19 (dual specificity phosphatase 19)
- DACT1 (dishevelled binding antagonist of beta catenin 1)
- HDAC3 (histone deacetylase 3)
- EPHB2 (EPH receptor B2)
- EMILIN1 (elastin microfibril interfacer 1)
- MIR92A1 (microRNA 92a-1)
- AIDA (axin interactor, dorsalization associated)
- DNAJA1 (DnaJ heat shock protein family (Hsp40) member A1)
- MIR205 (microRNA 205)
- STK38 (serine/threonine kinase 38)
- ACE2 (angiotensin converting enzyme 2)
- MYC (MYC proto-oncogene, bHLH transcription factor)
- ZMYND11 (zinc finger MYND-type containing 11)
- PTPN1 (protein tyrosine phosphatase non-receptor type 1)
- MISO1 (mitochondrial inner membrane subdomain organizer 1)
- CHRNA10 (cholinergic receptor nicotinic alpha 10 subunit)
- DLG1 (discs large MAGUK scaffold protein 1)
- ZNF675 (zinc finger protein 675)
- CSK (C-terminal Src kinase)
- PER1 (period circadian regulator 1)
- MIR503 (microRNA 503)
- PTPN2 (protein tyrosine phosphatase non-receptor type 2)
- PINK1 (PTEN induced kinase 1)
- LYN (LYN proto-oncogene, Src family tyrosine kinase)
- RGS14 (regulator of G protein signaling 14)
- FLCN (folliculin)
- XBP1 (X-box binding protein 1)
- NHERF1 (NHERF family PDZ scaffold protein 1)
- F2RL1 (F2R like trypsin receptor 1)
- IGBP1 (immunoglobulin binding protein 1)
- PIN1 (peptidylprolyl cis/trans isomerase, NIMA-interacting 1)
- GPS2 (G protein pathway suppressor 2)

GO term: negative regulation of MAPK cascade
Any process that stops, prevents, or reduces the frequency, rate or extent of signal transduction mediated by the MAPKKK cascade.
Identifier: GO:0043409
Synonyms: down regulation of MAPK cascade; down regulation of MAPKKK cascade; down-regulation of MAPK cascade; down-regulation of MAPKKK cascade; downregulation of MAPK cascade; downregulation of MAPKKK cascade
Parent terms: is a regulation of MAPK cascade; is a negative regulation of intracellular signal transduction
Regulates: negatively regulates MAPK cascade
Child terms with annotated genes: negative regulation of stress-activated MAPK cascade (7); negative regulation of MAP kinase activity (19); negative regulation of JNK cascade (36); negative regulation of ERK1 and ERK2 cascade (74); negative regulation of p38MAPK cascade (9)
